# Contracture of tendo achilles

Organism: Homo sapiens
Source: DisGeNET, all sources
Class: Anatomical Abnormality

Score 0.1 to 0.3 (32):
ACTA1, CLCN1, COL6A2, EMD, FKTN, FHL1, GJB1, HINT1, HRAS, LMNA, MT-TE, OPA1, PKD1, PLEC, PTCH1, SGCA, SGCG, CDK13, LARGE1, MYOT, POMT1, SYNE2, BICD2, SYNE1, ABHD12,
NGLY1, ALS2, FKRP, TMEM43, ANO5, KY, CRPPA

UMLS: C0410264
